negative regulation of exosomal secretion
Canis lupus familiaris, Gene Ontology annotations

Any process that stops, prevents or reduces the frequency, rate or extent of exosomal secretion.

Identifier: GO:1903542
Synonyms: down regulation of exosomal secretion; down regulation of exosomal secretory pathway; down regulation of extracellular vesicular exosome secretion; down regulation of secretion of exosome; down-regulation of exosomal secretion; down-regulation of exosomal secretory pathway
Parent terms: is a negative regulation of exocytosis; is a regulation of exosomal secretion
Regulates: negatively regulates exosomal secretion
Aspect: biological process
Evidence codes: IEA electronic annotation

Genes annotated directly (1):
- PRKN (parkin RBR E3 ubiquitin protein ligase): involved in, IEA
